# decoy receptor complex

Organism: Gallus gallus
Source: Gene Ontology annotations
Aspect: cellular component
Evidence codes: IEA electronic annotation

A receptor complex that recognizes, binds and sequesters a specific receptor ligand to prevent it from binding to its regular receptor. May be soluble or membrane bound.

Genes annotated directly (3):
- IL22 (interleukin 22): part of, IEA
- IL22RA2 (interleukin 22 receptor subunit alpha 2): part of, IEA
- TNFRSF6B (TNF receptor superfamily member 6b): part of, IEA

Identifier: GO:0140368
Parent terms: is a signaling receptor complex
